Organism: Homo sapiens
Source: Enrichr library BioPlex 2017
Set type: proteins that physically interact with the named protein or belong to its complex
Resource: http://bioplex.hms.harvard.edu/

Genes (56):
- ATPAF1 (ATP synthase mitochondrial F1 complex assembly factor 1)
- BCAT2 (branched chain amino acid transaminase 2)
- POLG (DNA polymerase gamma, catalytic subunit)
- THNSL1 (threonine synthase like 1)
- TRMT1 (tRNA methyltransferase 1)
- DARS2 (aspartyl-tRNA synthetase 2, mitochondrial)
- GFM2 (GTP dependent ribosome recycling factor mitochondrial GFM2)
- IARS2 (isoleucyl-tRNA synthetase 2, mitochondrial)
- D2HGDH (D-2-hydroxyglutarate dehydrogenase)
- TFB1M (transcription factor B1, mitochondrial)
- PREPL (prolyl endopeptidase like)
- MTG1 (mitochondrial ribosome associated GTPase 1)
- PCCA (propionyl-CoA carboxylase subunit alpha)
- DHTKD1 (dehydrogenase E1 and transketolase domain containing 1)
- PUS1 (pseudouridine synthase 1)
- PC (pyruvate carboxylase)
- GTPBP8 (GTP binding protein 8)
- PPP2R5D (protein phosphatase 2 regulatory subunit B'delta)
- SIRT5 (sirtuin 5)
- TRMU (tRNA mitochondrial 2-thiouridylase)
- NUDT19 (nudix hydrolase 19)
- CPS1 (carbamoyl-phosphate synthase 1)
- NDUFA12 (NADH:ubiquinone oxidoreductase subunit A12)
- GLS (glutaminase)
- ABHD18 (abhydrolase domain containing 18)
- TIMM13 (translocase of inner mitochondrial membrane 13)
- RPS2 (ribosomal protein S2)
- LARS2 (leucyl-tRNA synthetase 2, mitochondrial)
- CHDH (choline dehydrogenase)
- OXNAD1 (oxidoreductase NAD binding domain containing 1)
- PRORP (protein only RNase P catalytic subunit)
- DMXL2 (Dmx like 2)
- NME4 (NME/NM23 nucleoside diphosphate kinase 4)
- MTPAP (mitochondrial poly(A) polymerase)
- DDX11 (DEAD/H-box helicase 11)
- TOP3A (DNA topoisomerase III alpha)
- MTNAP1 (mitochondrial nucleoid associated protein 1)
- HADHB (hydroxyacyl-CoA dehydrogenase trifunctional multienzyme complex subunit beta)
- MARS2 (methionyl-tRNA synthetase 2, mitochondrial)
- SIRT3 (sirtuin 3)
- HARS2 (histidyl-tRNA synthetase 2, mitochondrial)
- GFM1 (G elongation factor mitochondrial 1)
- HSPD1 (heat shock protein family D (Hsp60) member 1)
- NARS2 (asparaginyl-tRNA synthetase 2, mitochondrial)
- UQCC2 (ubiquinol-cytochrome c reductase complex assembly factor 2)
- TIMM8B (translocase of inner mitochondrial membrane 8 homolog B)
- SSH3 (slingshot protein phosphatase 3)
- ACAD10 (acyl-CoA dehydrogenase family member 10)
- CLPP (caseinolytic mitochondrial matrix peptidase proteolytic subunit)
- MTO1 (mitochondrial tRNA translation optimization 1)
- MTIF2 (mitochondrial translational initiation factor 2)
- TIMM8A (translocase of inner mitochondrial membrane 8A)
- ELAC2 (elaC ribonuclease Z 2)
- NDUFAF7 (NADH:ubiquinone oxidoreductase complex assembly factor 7)
- FDXR (ferredoxin reductase)
- RPUSD3 (RNA pseudouridine synthase D3)

Set: YBEY
